# Rhabdomyolysis 2

Organism: Rattus norvegicus
Source: Rat Genome Database disease ontology annotations
Evidence codes: ISO sequence orthology

An autosomal dominant rhabdomyolysis attributable to dysregulated Ca(2+) homeostasis triggered predominantly by fever or infection, caused by heterozygous mutation in the ATP2A2 gene, which encodes the sarcoplasmic reticulum Ca(2+)-ATPase-2 (SERCA2), on chromosome 12q24.

Genes annotated directly (1):
- Atp2a2 (ATPase sarcoplasmic/endoplasmic reticulum Ca2+ transporting 2): ISO from OMIM; ISO from ClinVar PMID:25741868

Identifier: DOID:9009352
Synonyms: RHABDO2; Rhabdomyolysis, susceptibility to, 2
Parent terms: is a Rhabdomyolysis
